Organism: Homo sapiens
Source: KEA3, Cheng.KSIN library
Content: kinase-substrate interactions compiled by Cheng and colleagues

Substrates (11):
- HLCS (holocarboxylase synthetase)
- EIF2AK2 (eukaryotic translation initiation factor 2 alpha kinase 2)
- NFATC3 (nuclear factor of activated T cells 3)
- BAD (BCL2 associated agonist of cell death)
- CBL (Cbl proto-oncogene)
- FBP1 (fructose-bisphosphatase 1)
- PAXBP1 (PAX3 and PAX7 binding protein 1)
- PLG (plasminogen)
- MAPK1 (mitogen-activated protein kinase 1)
- ASAP3 (ArfGAP with SH3 domain, ankyrin repeat and PH domain 3)
- NEUROD1 (neuronal differentiation 1)

Kinase: RIPK3 (receptor interacting serine/threonine kinase 3)
